Relations of Homo sapiens KCNK2 in MSigDB transcription factor motif sets, through Pathway Commons

KCNK2 has its expression controlled by CEBPA; LHX3; POU3F2; PRRX2; SPZ1; VSX1.